microRNA set: N-box binding (GO:0071820)
Species: Homo sapiens
Database: miEAA, GO Annotations indirect mature

microRNAs (12):
hsa-let-7b-5p, hsa-miR-199b-5p, hsa-miR-222-3p, hsa-miR-23a-3p, hsa-miR-296-3p, hsa-miR-381-5p, hsa-miR-410-3p, hsa-miR-524-5p, hsa-miR-765, hsa-miR-9-3p, hsa-miR-9-5p, hsa-miR-92a-3p
